Gene list: Ganglioside GD2 (d18:0/22:0)
Species: Homo sapiens
Database: Harmonizome dataset HMDB Metabolites of Enzymes
Link: http://www.hmdb.ca/metabolites/HMDB11844
Set type: metabolite
Association: protein-metabolite associations by manual literature curation
Measurement: association by literature curation

Genes (39):
GPAA1, PIGC, GLTPD2, CD1D, PLEKHA8, PIGP, GM2A, PIGB, PIGL, CD1B, CD1C, PIGH, PIGO, B3GNT5, PIGT, CPTP, LBP, PIGF, PIGA, GBA2, PIGQ, PIGG, GLTP, PLEKHA8P1, CD1E,
GBGT1, PIGX, PIGK, PIGZ, NPC2, B3GALT5, PIGY, PIGS, CD1A, PIGM, PIGN, PIGU, PIGW, PIGV
